replication fork
Xenopus laevis, Gene Ontology annotations

The Y-shaped region of a replicating DNA molecule, resulting from the separation of the DNA strands and in which the synthesis of new strands takes place. Also includes associated protein complexes.

Identifier: GO:0005657
Parent terms: is a cellular anatomical structure; part of chromosome
Child terms with annotated genes: DNA replication factor C complex (2); replisome (11); nuclear replication fork (12)
Aspect: cellular component
Evidence codes: ISS sequence or structural similarity

Genes annotated directly (4):
- donson.L (downstream neighbor of SON L homeolog): located in, ISS
- hmces.L (5-hydroxymethylcytosine binding, ES cell specific L homeolog): is active in, ISS
- mre11.L (MRE11 homolog, double strand break repair nuclease L homeolog): located in, ISS
- uhrf1.S (ubiquitin-like with PHD and ring finger domains 1 S homeolog): located in, ISS

Further genes annotated to more specific terms (14):
- carm1.S (coactivator associated arginine methyltransferase 1 S homeolog)
- chtf18.L (chromosome transmission fidelity factor 18 L homeolog)
- parp1.L (poly(ADP-ribose) polymerase 1 L homeolog)
- pola1.S (polymerase (DNA directed), alpha 1, catalytic subunit S homeolog)
- pold1.L (polymerase (DNA directed), delta 1, catalytic subunit L homeolog)
- pold2.L (polymerase (DNA directed), delta 2, accessory subunit L homeolog)
- pold3.L (polymerase (DNA-directed), delta 3, accessory subunit L homeolog)
- prim1.S (DNA primase subunit 1 S homeolog)
- prim2.S (DNA primase subunit 2 S homeolog)
- rfc1.L (replication factor C subunit 1 L homeolog)
- rpa1.L (replication protein A1 L homeolog)
- rpa2.L (replication protein A2 L homeolog)
- rpa2.S (replication protein A2 S homeolog)
- xpa.L (xeroderma pigmentosum, complementation group A L homeolog)
